Organism: Canis lupus familiaris
Source: Gene Ontology annotations
Aspect: biological process
Evidence codes: IBA biological aspect of ancestor; IEA electronic annotation

Genes annotated directly (2):
- MYOZ2 (myozenin 2): involved in, IBA; IEA
- MYOZ3 (myozenin 3): involved in, IBA

GO term: skeletal muscle fiber adaptation
Any process in which the skeletal muscle fibers change their phenotypic profiles in response to altered functional demands and a variety of signals. Muscle fibers are formed by the maturation of myotubes. They can be classed as slow, intermediate/fast or fast.
Identifier: GO:0043503
Synonyms: skeletal muscle fibre plasticity; skeletal myofiber plasticity; skeletal myofibre plasticity
Parent terms: is a cellular response to stimulus; part of skeletal muscle adaptation
